Disease: monilethrix 3
Species: Homo sapiens
Database: Rat Genome Database disease ontology annotations
Description: A hair disease that is characterized by periodic narrowing ('beading') along the hair shaft visible on microscopy and that has material basis in heterozygous mutation in the KRT83 gene on chromosome 12q13.
Identifier: DOID:0061153
Synonyms: MNLIX3
Parent terms: is a monilethrix
Evidence codes: IAGP association of genotype and phenotype

Genes annotated directly (1):
- KRT83 (keratin 83): IAGP from ClinVar; IAGP from OMIM; IAGP from ClinVar PMID:15744029
